GO term: 3-hydroxy-2-methylbutyryl-CoA dehydrogenase activity
Species: Rattus norvegicus
Database: Gene Ontology annotations
Description: Catalysis of the reaction: NAD+ + 2-methyl-3-hydroxybutyryl-CoA = NADH + H+ + 2-methylaceto-acetyl-CoA.
Identifier: GO:0047015
Parent terms: is a oxidoreductase activity, acting on the CH-OH group of donors, NAD or NADP as acceptor
Aspect: molecular function
Evidence codes: IEA electronic annotation; ISO sequence orthology; ISS sequence or structural similarity

Genes annotated directly (1):
- Hsd17b10 (hydroxysteroid (17-beta) dehydrogenase 10): enables, IEA; ISS; ISO
